Disease: coloboma of optic nerve
Species: Homo sapiens
Database: GenCC gene-disease validity submissions
Identifier: MONDO:0007354

Genes (4):
- FZD5 (frizzled class receptor 5): supportive (autosomal dominant, Orphanet) PMID:26908622
- SALL2 (spalt like transcription factor 2): supportive (autosomal dominant, Orphanet) PMID:24412933
- ABCB6 (ATP binding cassette subfamily B member 6 (LAN blood group)): supportive (autosomal dominant, Orphanet) PMID:22226084
- PAX6 (paired box 6): supportive (autosomal dominant, Orphanet) PMID:12721955 PMID:16604056
